GO term: cGMP catabolic process
Species: Danio rerio
Database: Gene Ontology annotations
Description: The chemical reactions and pathways resulting in the breakdown of cyclic GMP, guanosine 3',5'-phosphate.
Identifier: GO:0046069
Synonyms: cGMP breakdown; cGMP catabolism; cGMP degradation
Parent terms: is a purine ribonucleotide catabolic process; is a cyclic nucleotide catabolic process; is a cGMP metabolic process
Aspect: biological process
Evidence codes: IBA biological aspect of ancestor

Genes annotated directly (2):
- pde9ac (phosphodiesterase 9ac): involved in, IBA
- si:dkey-219c10.4 (si:dkey-219c10.4): involved in, IBA
